GO term: peripheral nervous system myelin maintenance
Species: Gallus gallus
Database: Gene Ontology annotations
Description: The process in which the structure and material content of mature peripheral nervous system myelin is kept in a functional state.
Identifier: GO:0032287
Synonyms: myelin maintenance in peripheral nervous system; peripheral nervous system myelin sheath maintenance
Parent terms: is a myelin maintenance; part of myelination in peripheral nervous system
Aspect: biological process
Evidence codes: IEA electronic annotation

Genes annotated directly (2):
- NDRG1 (N-myc downstream regulated 1): involved in, IEA
- MPP5 (membrane palmitoylated protein 5): involved in, IEA
